Balaenoptera omurai: curated Gene Ontology annotations
Source: UniProt-GOA
Evidence codes: ISS sequence or structural similarity

NADH dehydrogenase (ubiquinone) activity (molecular function, GO:0008137)
- MT-ND4L (NADH-ubiquinone oxidoreductase chain 4L): enables, ISS

mitochondrial inner membrane (cellular component, GO:0005743)
- MT-CYB (Cytochrome b): located in, ISS
- MT-ND4L: located in, ISS

respiratory chain complex I (cellular component, GO:0045271)
- MT-ND4L: part of, ISS
